GO term: mannosyl-oligosaccharide 1,6-alpha-mannosidase activity
Species: Homo sapiens
Database: Gene Ontology annotations
Description: Catalysis of the hydrolysis of the alpha-(1->6) bonds of alpha-D-mannose residues in mannosyl-oligosaccharide.
Identifier: GO:0052767
Synonyms: 1,6-alpha-mannosyl-oligosaccharide alpha-D-mannohydrolase activity; alpha-1,6-mannosyl-oligosaccharide alpha-D-mannohydrolase activity
Parent terms: is a mannosyl-oligosaccharide mannosidase activity
Aspect: molecular function
Evidence codes: IDA direct assay

Genes annotated directly (1):
- MAN2B2 (mannosidase alpha class 2B member 2): enables, IDA PMID:16115860
